# negative regulation of dephosphorylation

Organism: Homo sapiens
Source: Harmonizome dataset GO Biological Process Annotations 2023
Set type: biological process
Association: gene-biological process associations from curated gene annotations
Measurement: association by literature curation

Any process the stops, prevents, or reduces the frequency, rate or extent of removal of phosphate groups from a molecule. (Gene Ontology, GO_0035305)

Genes (11):
PPP1R16B, YWHAB, ARPP19, PTPA, MFHAS1, ENSA, PPP1R15A, CHP1, URI1, PPP1R8, INPP5K

Link: http://amigo.geneontology.org/amigo/term/GO_0035305
